Organism: Homo sapiens
Source: MSigDB 2026.2.Hs, GO biological process

Members (14):
- CBFA2T2 (CBFA2/RUNX1 partner transcriptional co-repressor 2)
- PYY (peptide YY)
- PTK6 (protein tyrosine kinase 6)
- NPY (neuropeptide Y)
- SRC (SRC proto-oncogene, non-receptor tyrosine kinase)
- GATA6 (GATA binding protein 6)
- TLR9 (toll like receptor 9)
- ARX (aristaless related homeobox)
- GATA4 (GATA binding protein 4)
- CDX2 (caudal type homeobox 2)
- IL6ST (interleukin 6 cytokine family signal transducer)
- YAP1 (Yes1 associated transcriptional regulator)
- GATA5 (GATA binding protein 5)
- MIR29B1 (microRNA 29b-1)

Gene set: GOBP_INTESTINAL_EPITHELIAL_CELL_DIFFERENTIATION
intestinal epithelial cell differentiation
Exact source: GO:0060575
